Organism: Homo sapiens
Source: Harmonizome dataset PFOCR Pathway Figure Associations 2024
Set type: pathway
Association: protein-pathway associations extracted from figures in published literature
Measurement: association by literature curation

Genes (25):
NXF1 TNPO2 MYC TNF CCNB1 TPX2 IL10 SOD2 CCL18 CD40LG CDK4 TF TP53 MYB AURKA CASP9 CASC3 CDKN2A BCL2 CCND3 E2F1 MUC4 FOXA1 TERT RBM8A

Gene list: PMC3155635__F3
Functional pathway analysis of the 12-gene genomic instability signature using Ingenuity Pathway Analysis (Pathway Figure Optical Character Recognition, )
Study: PMC3155635
Link: https://pfocr.wikipathways.org/figures/PMC3155635__F3.html
